Organism: Homo sapiens
Source: ChEA3 tissue library, skin
Content: genes co-expressed with the factor in samples of this tissue

Co-expressed genes (300):
LRRC74BNL, KCP, RP1L1, KCTD19, RP11-382D8.5, OR13I1P, ZNF157, KCNN1, TMEM105, CFAP97D1, CEACAM8, HSPE1P10, LRRD1, PIP5KL1, RP11-231P20.2, HSD11B1L, PNLIPRP1, RP11-229P13.2, VSTM1, AL354828.2, FLJ42102, CD33, ANKS3, CTD-2521M24.4, STMND1,
ZNF969P, AC110926.4, LYL1, TRPT1, SYNPO2L, GRM7, AC105339.1, IL40, CASP16P, MDS2, C16orf95, RSPH10B2, NYAP2, HSCB, DRC12, MICOS13, PSPN, AC016712.1, SULT2A1, ZFR2, AP006285.1, AP006285.2, CCDC159, RP13-130D24.1, CABP4,
ZIM3, ZBTB3, CMB9-22P13.1, RP11-809N15.3, KRT42P, KCNA7, MEFV, FUT6, LILRA2, CD22, VWCE, PRSS40A, HAMP, MRPL33, ELOCP33, SWSAP1, PNLIPP1, YWHAQP5, RP11-288H12.3, SCN11A, SLC30A2, INGX, LRMDA, CYP8B1, FAM197Y2,
RP11-333E13.4, ARL11, CDH18, RPS6P20, CATSPERG, HAP1, RHBG, AC010886.2, ATP5F1EP2, SLC26A8, HCAR1, UNGP1, CAGE1, LAT2, FGD5P1, ATP1A4, BNIP3P28, FRMPD3, MYT1L, CDHR4, RP13-198D9.4, RP11-346I3.2, CCDC24, PRAM1, MAS1,
CFAP107, CYP3A43, MRPS17P1, SLAMF6, SPMIP8, MINAR2, TMPRSS3, SLC13A5, IZUMO2, IFT25, AARD, AC016582.2, TCF23, SLC12A3, AC009967.3, NOS2P3, KCNG4, SIGLEC11, ETNPPL, CCDC27, ANKRD16, ST8SIA5, TMEM145, LINC00674, RP11-124D2.7,
RPL29P25, CTC-543D15.1, HMGB1P39, TMEM266, IL12RB1, TMEM130, SPIB, NDUFV2P1, E2F3P2, CEACAM22P, FLT3LG, RPL18AP17, NLRP11, NR1I3, MKRN9P, STPG1, USE1, PRORY, SCIMP, MAST1, MED15P9, STKLD1, CDH17, ARHGDIG, FCRL2,
CLEC4M, PDZD7, ZNF385C, NPC1L1, IAPP, RP11-347C12.3, AC111200.2, WDR97, AC092933.4, AMD1P4, APBA3, ADRB3, TBX6, RP11-624J6.2, ACOXL, ACTG1P9, C1orf167, NLRP12, B3GNT6, TAF1L, DHODH, SLC23A3, CTD-2526L21.2, COX6B2, MRPL36,
AC068044.1, MYCBPAP, RP11-515E23.1, AL645728.1, POLN, RP11-231P20.6, LDHBP1, ZDHHC8BP, CD300LD, ADGRD2, BCL2L15, ANGPT4, XKR5, USP9YP27, DMBT1L1, FTLP2, TASL, LSM12, IZUMO1, LINC03042, MRPL57P6, IFT22, TRMT10B, FRRS1L, MTND4LP19,
CDC20B, LRRC37A5P, DAND5, DFFB, PARK7, OR8I4P, MRPL14, AC063976.7, IGHVII-60-1, REXO1L4P, MTCO1P24, AKR1D1, HRH4, AL353898.1, EIF3EP2, AC019109.1, RP5-831C21.1, XXBAC-BPG299F13.15, RP11-566K19.12, CNBD2, RP11-339B9.1, RP11-321E2.12, PDILT, CRX, C5AR1,
CLLU1, SLC36A3, SMIM31, Z97634.3, PSMD9, RP11-551L14.4, RP11-89M20.1, ERN2, SVOP, VWA7, GPM6BP3, TERB1, C5AR2, MTND1P10, MTND4P30, ATP6V0D2, CLEC4C, RP13-177J6.4, ACSL6, NIM1K, AC027612.6, GRAMD4P6, MSANTD1, ANKRD62, RP11-365F18.3,
MLXIPL, SLC25A33, ABHD1, VENTXP4, ABHD11, SHC1P2, TBC1D27P, USP17L5, NPAP1P3, UQCC3, AC007679.1, BSND, PSMB6, RASL10A, AQP6, ZNF785, USP9YP8, IGHVII-20-3, RP11-58E21.1, MRLN, PABIR3, ZNF843, ABCB9, IGHV3-57, KCNK3,
AC073551.1, ABHD17AP7, RP11-804M7.1, CHCHD5, RP11-77H9.1, RP11-288E14.2, OTUD6A, MRPL40, FBXW10, GFI1B, EXD1, IGHVII-30-43, CHRNB4, RP4-666O22.3, RP11-1348G14.1, CYP2B6, SRARP, RP11-73B2.3, CTD-2547L16.3, RP11-153I24.5, KLB, ADRA1A, PDCD6IPP2, LY9, ZNF620

Transcription factor: NAIF1 (nuclear apoptosis inducing factor 1)
